# lymphatic system disease

Organism: Homo sapiens
Source: Alliance of Genome Resources disease annotations
Further genes annotated only to more specific terms: 501
Evidence codes: IAGP association of genotype and phenotype; IDA direct assay; IEA electronic annotation; IEP expression pattern; IMP mutant phenotype

An immune system disease that is located in the lymphatic system.

Associated genes (131):
- ABCA13 (ATP binding cassette subfamily A member 13): implicated, IAGP PMID:27366209
- ACKR1 (atypical chemokine receptor 1 (Duffy blood group)): marker, IEP PMID:21105847
- ADAM28 (ADAM metallopeptidase domain 28): implicated, IDA PMID:25620615
- ADGRB1 (adhesion G protein-coupled receptor B1): marker, IEP PMID:11172604
- AGAP2-AS1 (AGAP2 antisense RNA 1): marker, IEP PMID:28617550
- AICDA (activation induced cytidine deaminase): marker, IEP PMID:21538122
- ARHGAP5 (Rho GTPase activating protein 5): marker, IEP PMID:25961434
- ASXL1 (ASXL transcriptional regulator 1): marker, IEP PMID:32317519
- AXL (AXL receptor tyrosine kinase): marker, IEP PMID:19252414
- BAG1 (BAG cochaperone 1): marker, IEP PMID:18430249
- BAMBI (BMP and activin membrane bound inhibitor): marker, IEP PMID:24752577
- BARHL2 (BarH like homeobox 2): marker, IEP PMID:27542258
- BCL2 (BCL2 apoptosis regulator): marker, IEP PMID:18217456
- BIK (BCL2 interacting killer): implicated, IAGP PMID:16865775
- BIRC5 (baculoviral IAP repeat containing 5): marker, IEP PMID:17877643; IEP PMID:23715752; IEP PMID:17285241
- BRD7 (bromodomain containing 7): marker, IEP PMID:22008115
- BSG (basigin (Ok blood group)): marker, IEP PMID:16004819
- BTK (Bruton tyrosine kinase): marker, IEP PMID:31200752
- CA9 (carbonic anhydrase 9): marker, IEP PMID:17233814
- CASP9 (caspase 9): implicated, IAGP PMID:17285546
- CAV1 (caveolin 1): marker, IEP PMID:22134245
- CBL (Cbl proto-oncogene): marker, IEP PMID:31611438
- CBLB (Cbl proto-oncogene B): marker, IEP PMID:20038312
- CCND2 (cyclin D2): marker, IEP PMID:19508551
- CCNE1 (cyclin E1): marker, IEP PMID:16949911
- CCR5 (C-C motif chemokine receptor 5): marker, IEP PMID:24301790
- CD40 (CD40 molecule): implicated, IAGP PMID:21912605
- CD44 (CD44 molecule (IN blood group)): implicated, IDA PMID:16425351
- CDH1 (cadherin 1): marker, IEP PMID:17649807; IEP PMID:18097581
- CDKN1A (cyclin dependent kinase inhibitor 1A): marker, IEP PMID:15817070; IEP PMID:19628749
- CDKN1B (cyclin dependent kinase inhibitor 1B): marker, IEP PMID:12015771; IEP PMID:28601655
- CLPTM1L (CLPTM1 like): marker, IEP PMID:25480402
- CLU (clusterin): implicated, IAGP PMID:22037783
- COMT (catechol-O-methyltransferase): implicated, IAGP PMID:10755383
- CRP (C-reactive protein): implicated, IAGP PMID:24633920
- CSF1R (colony stimulating factor 1 receptor): marker, IEP PMID:14734466
- CTNNA1 (catenin alpha 1): marker, IEP PMID:12047765
- CTNNB1 (catenin beta 1): marker, IEP PMID:17908479
- CXCL12 (C-X-C motif chemokine ligand 12): marker, IEP PMID:21633638
- CXCR4 (C-X-C motif chemokine receptor 4): marker, IEP PMID:16000558
- CYCS (cytochrome c, somatic): implicated, IDA PMID:25578497
- DDR1 (discoidin domain receptor tyrosine kinase 1): marker, IEP PMID:31253192; IEP PMID:27020590
- DDR2 (discoidin domain receptor tyrosine kinase 2): implicated, IDA PMID:29945346
- DNMT3B (DNA methyltransferase 3 beta): marker, IEP PMID:22919364
- EBAG9 (estrogen receptor binding site associated antigen 9): marker, IEP PMID:12054692; IEP PMID:12845666; IEP PMID:17187007
- EHMT2 (euchromatic histone lysine methyltransferase 2): marker, IEP PMID:24658378; IEP PMID:24805087
- EPHA2 (EPH receptor A2): marker, IEP PMID:33833989
- EPHB4 (EPH receptor B4): implicated via orthology, IEA based on ephb4a (Dre)
- ERBB2 (erb-b2 receptor tyrosine kinase 2): marker, IEP PMID:21966491; IEP PMID:18097576; IEP PMID:18237248
- ERBB3 (erb-b2 receptor tyrosine kinase 3): marker, IEP PMID:17634423; IEP PMID:20604875
- ERBB4 (erb-b2 receptor tyrosine kinase 4): marker, IEP PMID:21324275; IEP PMID:27444519; IEP PMID:16507107
- FAS (Fas cell surface death receptor): implicated, IAGP PMID:18068525
- FGF1 (fibroblast growth factor 1): marker, IEP PMID:17242701
- FGFR2 (fibroblast growth factor receptor 2): implicated, IAGP PMID:20640597
- FOXA1 (forkhead box A1): marker, IEP PMID:29115441
- GPX3 (glutathione peroxidase 3): implicated, IDA PMID:23071548
- HMGB1 (high mobility group box 1): marker via orthology, IEA based on Hmgb1 (Rno)
- ICAM1 (intercellular adhesion molecule 1): marker, IEP PMID:21590495
- IER2 (immediate early response 2): implicated via orthology, IEA based on Ier2 (Rno)
- IL13 (interleukin 13): marker, IEP PMID:17545514
- IL18 (interleukin 18): marker, IEP PMID:12902898
- IQSEC1 (IQ motif and Sec7 domain ArfGEF 1): marker, IEP PMID:21966491
- ITGB1 (integrin subunit beta 1): marker, IEP PMID:28537888
- KMT2D (lysine methyltransferase 2D): marker, IEP PMID:30177394
- LAMC2 (laminin subunit gamma 2): marker, IEP PMID:23124251
- LGMN (legumain): implicated via orthology, IEA based on Lgmn (Mmu)
- MIR125A (microRNA 125a): marker, IEP PMID:22322911
- MIR152 (microRNA 152): marker, IEP PMID:22935141
- MIR155 (microRNA 155): marker, IEP PMID:29893326; IEP PMID:26885061; IEP PMID:27856635
- MIR187 (microRNA 187): marker, IEP PMID:27542258
- MIR196A2 (microRNA 196a-2): implicated, IAGP PMID:24328526
- MIR224 (microRNA 224): marker, IEP PMID:25919696
- MIR30A (microRNA 30a): marker, IEP PMID:23486085
- MIR335 (microRNA 335): marker, IEP PMID:21822301
- MMP2 (matrix metallopeptidase 2): marker, IEP PMID:23280016; IEP PMID:23107277
- MMP3 (matrix metallopeptidase 3): implicated, IAGP PMID:15161710
- MMP9 (matrix metallopeptidase 9): marker, IEP PMID:12487935; IEP PMID:20704821; IEP PMID:23107277
- MSH2 (mutS homolog 2): marker, IEP PMID:24459922
- MTA1 (metastasis associated 1): marker, IEP PMID:11804687
- MUC1 (mucin 1, cell surface associated): marker, IEP PMID:10390012; IEP PMID:11295067; IEP PMID:16222735; 1 more
- MUC5AC (mucin 5AC, oligomeric mucus/gel-forming): marker, IEP PMID:16842244
- NME1 (NME/NM23 nucleoside diphosphate kinase 1): marker, IEP PMID:8102131; IEP PMID:8855975; IEP PMID:9036878
- NME2 (NME/NM23 nucleoside diphosphate kinase 2): marker, IEP PMID:8855975
- NOS3 (nitric oxide synthase 3): implicated, IAGP PMID:17262178
- OGG1 (8-oxoguanine DNA glycosylase): implicated, IAGP PMID:18977234
- PAGR1 (PAXIP1 associated glutamate rich protein 1): marker, IEP PMID:33833989
- PDGFA (platelet derived growth factor subunit A): marker, IEP PMID:8619189
- PDGFB (platelet derived growth factor subunit B): marker, IEP PMID:17674348
- PDPK1 (3-phosphoinositide dependent protein kinase 1): marker, IEP PMID:25064732
- PDPN (podoplanin): marker, IEP PMID:16528371; IEP PMID:18165897
- PEBP1 (phosphatidylethanolamine binding protein 1): marker, IEP PMID:16243812; IEP PMID:18191186
- PIK3CA (phosphatidylinositol-4,5-bisphosphate 3-kinase catalytic subunit alpha): marker, IEP PMID:25550888
- PIK3CB (phosphatidylinositol-4,5-bisphosphate 3-kinase catalytic subunit beta): marker, IEP PMID:25550888
- POU5F1 (POU class 5 homeobox 1): marker, IEP PMID:15386301
- PPARG (peroxisome proliferator activated receptor gamma): marker, IEP PMID:20021832
- PREX1 (phosphatidylinositol-3,4,5-trisphosphate dependent Rac exchange factor 1): implicated, IMP PMID:19305425
- PTEN (phosphatase and tensin homolog): marker, IEP PMID:17163422; IEP PMID:17919877
- PTGER2 (prostaglandin E receptor 2): marker, IEP PMID:19212685
- PTGS2 (prostaglandin-endoperoxide synthase 2): marker, IEP PMID:18159174; IEP PMID:18353210 | implicated, IAGP PMID:20016751
- PTK2 (protein tyrosine kinase 2): marker, IEP PMID:23906871
- PTPN13 (protein tyrosine phosphatase non-receptor type 13): marker, IEP PMID:23906871
- RBM10 (RNA binding motif protein 10): implicated, IAGP PMID:30405763
- RELA (RELA proto-oncogene, NF-kB subunit): marker, IEP PMID:17020979
- RET (ret proto-oncogene): marker, IEP PMID:18652760
- RHOA (ras homolog family member A): marker, IEP PMID:12855641; IEP PMID:17597401
- RICTOR (RPTOR independent companion of MTOR complex 2): marker, IEP PMID:20978191
- RUNX1 (RUNX family transcription factor 1): marker, IEP PMID:21636701
- SKP2 (S-phase kinase associated protein 2): marker, IEP PMID:16080017
- SLC7A5 (solute carrier family 7 member 5): marker, IEP PMID:21501294; IEP PMID:25908107
- SMAD4 (SMAD family member 4): marker, IEP PMID:11809701
- SMO (smoothened, frizzled class receptor): marker, IEP PMID:30784110
- SNCG (synuclein gamma): marker, IEP PMID:15221989
- SOCS2 (suppressor of cytokine signaling 2): marker, IEP PMID:16707422
- SOCS3 (suppressor of cytokine signaling 3): marker, IEP PMID:18097573
- SOD2 (superoxide dismutase 2): marker, IEP PMID:20618948
- SOX2 (SRY-box transcription factor 2): marker, IEP PMID:24382260
- ST14 (ST14 transmembrane serine protease matriptase): marker, IEP PMID:19443387
- STK11 (serine/threonine kinase 11): marker, IEP PMID:12114407
- TERT (telomerase reverse transcriptase): marker, IEP PMID:11679180
- TIMP1 (TIMP metallopeptidase inhibitor 1): marker, IEP PMID:12487935
- TIMP3 (TIMP metallopeptidase inhibitor 3): marker, IEP PMID:12828172
- TIMP4 (TIMP metallopeptidase inhibitor 4): marker, IEP PMID:12828172
- TLR4 (toll like receptor 4): marker, IEP PMID:23338716
- TP53 (tumor protein p53): marker, IEP PMID:18268397 | implicated, IAGP PMID:18230179
- TSC2 (TSC complex subunit 2): marker, IEP PMID:15951164
- TTR (transthyretin): marker, IEP PMID:21074777
- TYMP (thymidine phosphorylase): marker, IEP PMID:10685502; IEP PMID:11927969
- VEGFA (vascular endothelial growth factor A): marker, IEP PMID:19783962
- VEGFC (vascular endothelial growth factor C): marker, IEP PMID:15289890; IEP PMID:17034609; IEP PMID:19589137; 4 more
- VEGFD (vascular endothelial growth factor D): marker, IEP PMID:17951197; IEP PMID:19589137
- WRAP53 (WD repeat containing antisense to TP53): marker, IEP PMID:24626331; IEP PMID:31281482

Identifier: DOID:75
Synonyms: disease of lympoid system; disorder of lymphatic system; disorder of lymph node and lymphatics; disorder of lymphoid system; lymphangiopathy; lymphatic disease
Parent terms: is a immune system disease; is a Hemic and Lymphatic Diseases
Child terms with annotated genes: lymphatic system cancer (285); Hennekam syndrome (3); lymphoproliferative syndrome (388); filariasis (3); splenic disease (61); histiocytosis (21); lymphedema (22); thymus gland disease (3); Lymphatic Abnormalities (42); Lymphangiectasis (3); lymph node disease (31)
